Vascular smooth muscle cell(VSMC), Fat pad
Mus musculus, CellMarker 2.0

Cell Ontology: CL:0000359
Papers: Parent-of-origin effects propagate through networks to shape metabolic traits. eLife 2022 (PMID 35356864)
Tissue: Fat pad
Condition: normal

Marker genes (1):
- Acta2 (actin alpha 2, smooth muscle, aorta): experiment (PMID 35356864)
